Gene set: Accessory olfactory bulb, mitral layer
Species: Mus musculus (genes given as human orthologs)
Database: Harmonizome dataset Allen Brain Atlas Adult Mouse Brain Tissue Gene Expression Profiles
Set type: tissue
Association: gene-tissue associations by differential expression of gene across tissues
Measurement: gene expression by in situ hybridization

High expression (1496):
ADRA1A, STX1B, SLC35G6, NUP107, KIF2A, TAFA3, RAC2, ZKSCAN3, FGF12, USF2, BPTF, ZEB1, RAP2A, WDR20, SH3BP4, EID2B, SARNP, SMARCAD1, WIZ, ZMIZ2, DESI1, CLCN1, FOXN4, ABR, CPA6,
RUSC1, IREB2, H1-3, ZNF335, CDK13, DCLK2, PCDHB8, ANO6, HNRNPH1, CLCN7, SYVN1, TEX38, SYMPK, TAB1, DENND5B, EYA3, ZNF583, RUNX1T1, CAPN6, APC, ALX4, SLC12A9, GCDH, B9D2, CIC,
ZNRF1, VSIG2, ZDHHC24, CTBS, HDAC5, TET1, METTL2A, SLC12A6, ANKRD23, QRFP, C8A, CNNM4, CIMAP1C, CBY1, CDK12, ACIN1, CLCN3, DPP6, SKIC3, INCENP, HSF1, PCDHA10, PPP1R16B, ART1, GNG4,
PHF21A, RASA2, BRMS1, H2BC4, DPP10, RRAGD, ENDOV, REV1, ANKLE2, MNT, RASSF8, CDIN1, ZFAT, TSHZ1, RB1, AFG2A, ATXN3, KCNH5, TEPSIN, GRIA2, BATF2, SP2, ZNF704, KDM6B, C1QTNF12,
NFXL1, SIM2, GPRC5B, C11orf96, PCDHGA9, IFT27, ZP1, USP6NL, ZNF469, LCA5, KMT2C, ZNF146, H2AC25, TTYH3, PRIMPOL, NRROS, CACNA1C, FMN2, PAX2, RAD17, EML5, AMIGO1, TEX35, TAF15, RASA1,
RAB8A, ZFP1, PTPRN, GAPT, SYNPR, MAN2C1, HAT1, CDS1, CEP170, INTS14, UBE2D3, CNTNAP3, GAREM1, CAMK2B, IGSF3, MGA, TMCO6, BCLAF3, SRRM4, TMEM39B, SIAH2, PCDHGA10, TSLIG3B, TRADD, SCGN,
SLC9A9, SOX4, TBX21, SERINC5, KIF2B, SMC3, RFC2, ALG8, AKAP8L, ARID1A, SOST, GRIP2, NRIP3, DSCAML1, GMEB2, INHBA, HOXC8, PIWIL2, KLHL3, ZNF512B, HCN3, ABT1, YTHDC1, ZNF287, MEIS2,
NDNF, KCNB2, CELF2, ZNF266, CPNE4, CACNA1D, FDXACB1, JAK2, ADAMTS19, RC3H1, FAM171B, PANX1, TJP1, NPHP1, ZNF202, PRP4K, CCDC12, SFI1, ACTL7A, DACT1, SBF2, CACNA1H, SYNGR4, UBALD1, CIAO2A,
FOS, GRB2, HMGN1, BTAF1, ACKR2, PTP4A1, ARF5, IPO13, CAMK1, MED26, ZNF3, FASTKD3, NAT10, GALNTL6, RASA3, CAMSAP3, NUP93, BRCC3, DNMT1, SLC25A19, PCDHA9, UBD, ZEB2, CEP20, ACVR1,
RAB11FIP4, PTPRK, SLF2, STOX2, B4GALT2, RNF223, H2AC4, CCDC57, PLPPR5, PPP1R18, HACD2, IL1RN, ABHD13, MKNK2, TRIM33, SYNGAP1, CCDC88A, NAA25, COL23A1, FAF2, CCSAP, NEIL1, ZFTA, DLGAP4, ZDHHC13,
SAFB2, CETN1, MYO1G, PRMT2IP, YBX1, OR10V1, GRM8, SNAI3, KHDRBS1, TSPOAP1, UHRF2, TXLNB, PPM1J, TRIM44, MAP6D1, C2CD5, HUS1, RBM44, SIAH1, ANKRD42, NUP85, MCL1, NSD2, PROP1, DLG2,
CSDC2, PACSIN2, SMARCE1, SIPA1L1, LRCH4, KCNK5, PPP4R2, GHDC, TCF12, LTBR, PTPRO, LATS1, PCDHA7, OSBP, ZDHHC17, LMNB2, PLEKHA1, CMKLR1, GPSM1, KDM3A, TCP11L2, PLCG1, ATP6V1G3, DLL1, TMEM243,
KCND1, PLEKHA5, NUMA1, CPNE6, MYBPHL, ZC3H11A, PPM1E, ISOC1, SMAP1, ARHGEF11, MPP2, MED13, TLL2, PCDHA6, SP8, UGGT2, SLC22A16, PITPNM3, GRB14, ACVR2B, CEP89, IST1, HTR7, PPP3CC, SLC2A12,
DSC1, CACNA1E, TBX19, INSYN2A, PURB, DOT1L, TEX264, SHKBP1, INTS10, NUP214, IGFBP1, ERVFRD-1, PCBP3, STXBP6, TMEM253, PLP2, IFFO1, C11orf52, KCNF1, SPATA32, CTBP2, ROBO2, UBE2E2, TGM6, NPAS4,
RNF216, CLVS1, ABL2, SCAP, SRSF2, SLFN5, KIF26A, UFL1, CNN3, KRT75, PSRC1, FAM184A, VAV2, PCDHB5, SLCO5A1, ZSWIM9, NKAP, ITGA1, RLF, HEYL, FILIP1L, LGR6, GID4, CD200R1L, TCF23,
PEX26, LAMA3, EIF2AK4, GARIN5B, KANK3, ADAMTS5, RGR, PIK3CB, LRRC7, MAP2K1, PPFIBP1, TTPAL, CACNB3, PCDHGA11, PLEKHA2, KIAA0753, ITGAV, PPP1R26, CACNG5, TPH1, MACROD2, CDC42EP3, DCX, SEC14L2, LRCH2,
STK38L, CCDC169, DUSP14, SEMA3A, SH3TC1, PDLIM7, LPCAT1, MXD3, VWDE, NTN3, CIB1, MYF6, CPA2, MED13L, OTOP1, CASK, SFPQ, CPSF4, PCDHGA1, ULK1, MAP3K1, MXD4, SLC25A53, ZBTB5, NFATC2,
PHF6, DCAKD, SNTG2, RADIL, NET1, KLF3, ZNF516, ADAMTS7, LRRC30, INO80, RBM20, RIOX1, KIAA0513, TENT4B, SYT10, FCRLA, ZC3H7B, NUP133, WDR19, CSNK1A1, EVI5, CNPPD1, MAPKBP1, NOP14, ADCY8,
SEC14L1, DNAL4, STKLD1, UBE2E3, PI16, FMO3, GRAMD2A, MAPKAPK3, ATP11C, MYCBP, MED23, ZC4H2, CDHR1, SCGB3A2, CRMP1, ATP4B, METAP1D, FERD3L, ZNF827, PCDHGA5, PHF2, PCDHA4, IFT140, CHST4, TNPO1,
BRD2, FXN, C11orf24, ZBTB43, PTEN, BEND7, SRSF10, HIVEP2, RBM15, LRP2, EOMES, SESTD1, BAMBI, ZNF445, ZNF799, PLCB2, TADA3, RNF41, DNAH11, DUSP9, TMEM91, WDFY1, TSLIG3A, AEBP2, ZNF777,
PEX11A, RTBDN, PTGR1, LOC728763, MTO1, KCNV1, C4orf17, RINT1, ZBTB44, PBX3, POLD3, GABRA5, CNIH4, LRRC2, VPS37B, ZBTB12, BBIP1, MAIP1, MAPKAPK5, CRX, NCAPG2, CARNMT1, ALG10, SPATA46, URM1,
CENPB, SAG, YPEL4, ZNF292, SALL1, PAX6, C1QTNF4, ELFN1, TRDN, DDX6, ITGB8, ASAP2, MS4A13, FAM20C, SLFN12L, TIMM44, EPC1, ZFP36L2, VPS9D1, CHD3, STEAP3, PYCR1, PHRF1, TRAFD1, SOS2,
SNW1, DNAJB5, GP1BA, CDK2AP2, SMARCD1, PIRT, PTGES, MAB21L3, SLX9, OVCA2, FBXO43, PCED1A, JPH2, MAP7, HEATR5B, ZBTB41, MAZ, RMP64, CGAS, BICRA, RHPN2, DNM1, GLI1, PKHD1L1, PAN3,
GAPVD1, MCMDC2, NCF4, TSGA10, CASP3, TXNDC16, TCHP, MORN4, ZDHHC19, CYP8B1, UBALD2, PICK1, TMEM71, TP63, CSN3, PALM, PFKP, ZNF775, DRC7, SERTAD4, RHOQ, CPM, AGBL2, PRDM4, TNFAIP8,
AIG1, FCHSD1, ELF3, ZNF646, ZNF235, ADGRB1, PRRC2C, DDX20, ZBTB7C, GCNT1, ARHGEF17, ARHGAP6, KRT36, NAV1, LRFN3, OTOP2, IQCC, NMB, H2BC17, CHRNA10, PLEK, TMEM181, ZMYM1, NAALADL1, OR2V2,
NCOA5, LRRC55, PLEKHH2, SUN1, IKBKG, PHIP, BMP2K, S1PR3, PCDHGA4, PRSS27, CABP2, CFAP77, TRPM5, ATN1, GNGT2, HELB, BMP10, ZDHHC18, POU3F4, AIMP1, GUCY2F, KCNJ3, CBLIF, YES1, TNIP3,
CLN6, TAS2R31, DRG1, ARNT, SGF29, CDC42SE1, SP3, RAD51C, SOX12, TIAL1, CHRNG, HOXA10, TEX44, BPIFB6, ATP2B4, CHRM2, TCFL5, OR11A1, KY, CARMIL1, CEACAM19, GAD1, LRRC63, PPP1R3C, RRM2B,
UBA7, SMYD1, NR6A1, POMT1, GCFC2, DMAC1, DMRTC2, CD22, HOXC13, NR1I2, PRPH, ACSM4, IGLON5, HDAC9, SH2B2, SPTBN4, PROKR2, C16orf46, BTBD7, TNKS2, ZWILCH, ASIC1, ZNF205, DYNLT1, ZNF236,
PTDSS2, COMMD10, LALBA, SKA2, BMPR1A, GATA5, PPIL4, NPFFR2, SHISA7, KYAT1, A4GNT, KCNH3, SFTPA1, SSPN, GIPR, GLYCTK, TCOF1, ACP3, C1orf185, ZNF316, TET2, C3orf18, ELFN2, GNAI3, IL20RB,
SOBP, FASTKD2, MYOG, KCTD2, LGR5, ADAM21, OR10P1, NFATC1, COL24A1, YIPF1, BCL2L13, TMC2, IRF4, PIM1, GPRIN1, BRPF3, TERB2, FYB1, KCTD20, TLNRD1, CD37, TRIM6, NKAIN1, GRIK3, SIK2,
GMIP, MAMDC2, KPNB1, ENPP1, RASL11B, INPPL1, TREM1, SETDB2, PRCP, LAS1L, DUS3L, SMIM7, ABCA12, DLG1, HSPA12B, SENP1, SLC38A9, TBL1X, RSAD1, KLF11, ING4, CNOT9, PDLIM5, EHBP1, RAP1B,
LUC7L3, RETREG3, MSL2, BCL11A, CBLL1, OR4D6, ITGA6, SFMBT1, ZNF32, TMA7, UMPS, AP3D1, KAT6A, RGL1, TBX4, HPSE, ZAR1, NAIF1, ARGLU1, SARM1, CLCA2, HBP1, MAT2A, SULT1B1, HIRA,
PM20D1, EXTL1, GDPD5, RNF7, PSCA, GNAI1, FGF4, TOB2, XRCC3, SH3BGRL2, PRR29, PELP1, HHEX, C1orf56, RNF212, PRR16, AMELY, TCTN2, PLIN1, METTL27, PRCC, SYT17, SPMIP10, CTCF, CTDSP1,
CHST14, GPR149, EDNRB, UNK, PHC2, FLVCR2, DPEP2, DPPA2, PSME2, C6orf118, HS1BP3, CCNT2, FNDC7, SOX30, FEZ1, RNF126, SELP, TNFRSF19, TNFRSF8, TAS2R13, HNRNPM, OIP5, BLOC1S3, CIRBP, ATXN7,
DNMT3B, COX7A1, AASDHPPT, NDUFAF8, SEC24C, GNRH1, ALDH3B1, E2F8, OR8D4, ENTPD8, TMEM151A, ZCCHC8, SNX24, POGK, CYP20A1, ASTE1, OTX1, EFCAB5, ZC3H4, DEUP1, KRT39, VAMP3, ARHGAP33, HNRNPH3, STAT5B,
AZGP1, MOB3C, TRPM7, NECTIN1, MED20, C6orf120, CGGBP1, ZNF276, PDE6H, FPR2, RNF24, IL6, CNBP, SLC22A3, INTS6, ANAPC11, HOXA3, VIPR2, NANOS1, TOR2A, TMEM236, TRIM24, ITPR2, OXSM, JMJD6,
SLC16A2, STK39, NPR1, ZNF148, GPR141, LLPH, MS4A2, HADH, MAB21L4, CENPE, ADAM33, NR4A1, TP73, VPS37D, EHD2, LGSN, TNF, TYRP1, KRT71, EIF3E, RSPH6A, MFGE8, PDE4DIP, MEX3D, PEBP4,
PHKA1, UBE2W, SLC7A8, C5orf47, FER1L5, KDM6A, TNFRSF10A, UQCRQ, TBC1D22B, NUP153, TOP1, ASTN1, CARD6, LGR4, SOCS5, SLC12A1, ZNF638, ZFP36L1, SREBF1, AADACL4, SLC39A2, ZNF322, CHRNA3, LYPLAL1, CXorf66,
GCM1, SPTY2D1, SYT6, EVI2B, ADGRG1, SYF2, PCDHGA8, HNRNPA2B1, LOC100506944, STRA8, CDC6, LPAR6, PATJ, RNASEL, BTG2, USP27X, PXYLP1, LIPH, TBC1D21, SPATA31G1, LIN7C, KDM5C, PRKG1, ORC2, PABPN1,
SLC1A3, RNF169, UMOD, CIRSR, NICN1, CYP1A2, NEK8, A3GALT2, PNPLA1, OPA3, SEMA6C, JPH4, INPP5J, FURIN, TMEM120A, STUB1, ADGRE1, MGMT, NOBOX, KIF6, SLC9A5, PKN2, TTC8, BUB1B, RPTOR,
SHROOM4, NEK9, RAPGEF6, RINL, GNGT1, ELL, PHC1, PPDPF, NOTCH2, NEUROD2, KBTBD12, C1orf53, RASA4, RBM12B, FXR2, ITSN2, ATAD2, SPMIP5, TSPEAR, CASP16P, CHST11, DLX1, LCN6, DIO3, BPIFA2,
BBS1, CHODL, ATP12A, TXK, LIMA1, HOXB5, LCOR, UBQLN4, CES5A, PPIC, LOC102723899, CNRIP1, PHPT1, PRDM1, PHF3, SLC6A17, DMRT2, SCUBE1, SIRT4, ZC3H3, KLHL30, MAP7D1, XPR1, AFP, ATXN7L2,
XRN1, TSTD2, GKN2, TNRC6B, ARHGAP31, MMP25, IHH, PSPC1, ZC3H12A, TRAT1, HECTD4, ZNF710, TWNK, CSE1L, TANC2, UBQLN3, POLG, KBTBD11, HNRNPL, KLK9, IGFBP5, SYBU, EYA1, ZER1, OPCML,
CNOT3, TLR2, MBD6, UBP1, NOM1, XYLB, EFNA4, SEMA4B, HNRNPAB, PATL1, IL36B, NAALADL2, HNRNPR, ZNF672, KDELR2, DMRTA1, ANKFN1, GALNT4, MCUB, DDX19A, TIAM1, ARG2, CEMIP2, ZDHHC6, ERAS,
CCDC33, CHERP, TLR1, DUOXA2, PLCE1, BRINP2, DISP3, ZSCAN12, KIRREL2, NUBPL, IBTK, CEP85, SP4, CD300A, IL1RAPL1, KCND3, DPP4, CHD8, BMS1, COQ10B, EPO, SEC22A, PCDHGB4, FSCN3, STX2,
MIDN, FAM50A, AP1S3, MARS1, SEBOX, PAPLN, GTF2IRD1, BTG1, SEC14L3, RAPGEFL1, CYP27B1, ATP6V0D2, PTPRZ1, CLDN4, DOCK5, NXPE4, ETFDH, WASF1, PIF1, ZNF668, MBD4, PTPDC1, APOLD1, SMARCA4, GIGYF1,
ETV4, CXADR, CACNG2, STXBP3, ZNF319, INS, SNRNP200, KCNH2, SIX2, ACOT9, ATF1, DUSP5, PIK3IP1, TYROBP, KCNK6, IL21R, YIPF7, DTX3, ITGAL, IL25, NGRN, EDC4, XKR5, FKBP7, RFX2,
VSIG4, BAG4, DCAF17, FAM219B, STK40, DMGDH, NUP98, MDH1B, PDS5B, HIRIP3, GPR61, BAG5, OVCH2, SHANK2, CALB2, LIN54, GSE1, LYG2, PPFIA1, PCCB, RAD23B, DCLRE1C, LRBA, SLC37A1, INSM1,
PIP5K1C, DRC5, BARD1, LACC1, SLC22A14, NBEAL2, GLIPR1L2, GLDC, ECD, IL1B, RAB32, ZNF407, FAM124A, POLR3D, SCX, TRPM1, RPSA, C11orf58, TMEM131, JDP2, ZNF267, CLEC10A, XPOT, PPP6R1, TRMU,
CD40LG, FCER1A, ZSWIM6, PIGL, ADGRF2P, GPR174, ARFGEF1, INTS2, PNRC1, NOB1, ACTL6A, HOMER2, OXTR, PCDH20, PDSS2, CDKN2A, GRIK5, CR2, CREB3, SCFD2, SLC17A5, PER1, SNX7, NFAT5, RBFOX2,
HCN4, ZNF22, JAM2, BRPF1, FCGR1A, HMCN1, LILRB3, ABCG1, PGAP3, MAGEA11, REM2, CHCT1, NUMB, OOSP2, DMRT1, HEY2, GYPC, RECQL, CDCA8, CFAP69, TNIK, SPIDR, WDR76, NPC1L1, CD177,
HELZ, RBM26, LOC101929469, KBTBD7, TATDN2, CXCL14, SMARCAL1, QSOX2, POLR2A, RAMP2, SLITRK1, STK10, PCDHA5, CDK4, MMS19, CETN2, DDX17, PARP6, MAPK3, KLHL31, PIP4K2A, SMAD9, TFDP1, EHMT1, MED22,
SLC25A27, GP6, CIT, EXOSC5, DFFB, CD14, LARP7, MTFR1L, CD70, KCNQ1, SLPI, GALC, RAI2, OPRD1, USP43, CCPG1, FST, VAMP7, CACNA1S, TBPL1, ARFGAP1, ORC4, CATSPER1, DLX2, CNPY1,
DPM1, ZKSCAN5, SCP2D1, FAM163B, NRG2, EVC2, PLEKHM3, PROK2, GREM1, PIGS, TSC2, RAB23, SCUBE2, CYP4F2, MAP10, RAB8B, PSORS1C2, DOCK2, BCL6, SNAPC2, TMEM102, SMAD4, USP12, FUT2, JUP,
TRAF4, FABP1, CHIC2, TFCP2L1, LCN8, HDDC3, ZBTB40, LMOD2, TMEM131L, PRKCA, TAF7L, HOXB9, HGS, COL20A1, DGKD, SALL3, EPHA3, SNAI1, GPR156, MTPAP, LHFPL6, SULT2B1, EHHADH, CD164, DLX6,
GLCE, PHF10, MPHOSPH8, PPEF1, SCRT2, NSG2, CCNA2, ANKRD34C, HNRNPLL, TP53INP2, PELO, ELOA, GOLGA1, MCM3AP, RHBDL3, PCDHGA12, ERI1, RBMX, FBXL14, DPYSL3, WDR91, TNNC1, TRIM8, TNNI3K, TASOR,
ELP6, PURG, ZNF560, PCIF1, CCDC90B, TET3, METTL24, OR10S1, MALT1, GNA14, ARL2BP, CEP95, FSTL5, ANKRD1, HOXD12, GARIN2, CDKN1B, GRM4, GORAB, FGD1, NPHS1, FAM110B, KRT6B, PPT2, OSER1,
CCDC191, TMEM60, FAM89A, EGLN3, TNXB, GGA2, SPATA3, GZF1, LRP5, ASPH, RIPOR2, SAMD14, MARK3, GDPD4, CNKSR1, GDF1, C17orf75, TRMT44, NDST4, ASXL2, DHX32, SNRNP40, DNASE2B, ACR, SLC27A1,
CAND2, ABCC1, CKM, BMP1, SGCZ, TCEAL7, EHF, ZNF664, CDO1, IKZF4, ABRAXAS1, FOSB, AJAP1, QTGAL, PRSS36, CRHR1, ZNF280D, GPR139, TRIML1, EPN3, SUCO, CCNI, TRPC4, CA11, LONRF3,
TEX46, TRAPPC3L, CLIP4, GSX1, LHFPL3, HOXA5, TMEM234, MYORG, CHSY1, CNTLN, JAKMIP2, SLCO4C1, IRF2BPL, MEI4, RSBN1, FAM135A, KCNJ4, CDADC1, ZC2HC1A, TCF15, PLSCR4

Low expression (134):
- ZNF341 (zinc finger protein 341)
- CRAT (carnitine O-acetyltransferase)
- IL17B (interleukin 17B)
- RPP40 (ribonuclease P/MRP subunit p40)
- MSL1 (MSL complex subunit 1)
- INTS9 (integrator complex subunit 9)
- SHMT1 (serine hydroxymethyltransferase 1)
- FGL1 (fibrinogen like 1)
- MKI67 (marker of proliferation Ki-67)
- GPR108 (G protein-coupled receptor 108)
- CTSB (cathepsin B)
- ENTREP1 (endosomal transmembrane epsin interactor 1)
- PRORP (protein only RNase P catalytic subunit)
- FZR1 (fizzy and cell division cycle 20 related 1)
- ANKRD28 (ankyrin repeat domain 28)
- C4orf33 (chromosome 4 open reading frame 33)
- RANBP6 (RAN binding protein 6)
- ATP5MC3 (ATP synthase membrane subunit c locus 3)
- DBNL (drebrin like)
- DBT (dihydrolipoamide branched chain transacylase E2)
- GTF3C2 (general transcription factor IIIC subunit 2)
- WASHC1 (WASH complex subunit 1)
- MUS81 (MUS81 structure-specific endonuclease subunit)
- NTRK1 (neurotrophic receptor tyrosine kinase 1)
- CMTM4 (CKLF like MARVEL transmembrane domain containing 4)
- VWA1 (von Willebrand factor A domain containing 1)
- MIF (macrophage migration inhibitory factor)
- ANKRD65 (ankyrin repeat domain 65)
- ZNF565 (zinc finger protein 565)
- IKZF1 (IKAROS family zinc finger 1)
- PLIN5 (perilipin 5)
- FOLR2 (folate receptor beta)
- SPINT1 (serine peptidase inhibitor, Kunitz type 1)
- OR7C2 (olfactory receptor family 7 subfamily C member 2)
- GAS6 (growth arrest specific 6)
- PTCHD3 (patched domain containing 3 (gene/pseudogene))
- ZNF665 (zinc finger protein 665)
- RTP2 (receptor transporter protein 2)
- ATP5PO (ATP synthase peripheral stalk subunit OSCP)
- ASPG (asparaginase)
- PTPMT1 (protein tyrosine phosphatase mitochondrial 1)
- HNF4A (hepatocyte nuclear factor 4 alpha)
- ETS1 (ETS proto-oncogene 1, transcription factor)
- SST (somatostatin)
- CRLF2 (cytokine receptor like factor 2)
- TSC22D4 (TSC22 domain family member 4)
- SLC35B2 (solute carrier family 35 member B2)
- YWHAB (tyrosine 3-monooxygenase/tryptophan 5-monooxygenase activation protein beta)
- STMN3 (stathmin 3)
- PUM3 (pumilio RNA binding family member 3)
- ANKRD33 (ankyrin repeat domain 33)
- LYPD6B (LY6/PLAUR domain containing 6B)
- KDM4D (lysine demethylase 4D)
- ADAMTS2 (ADAM metallopeptidase with thrombospondin type 1 motif 2)
- NDN (necdin, MAGE family member)
- HAPLN4 (hyaluronan and proteoglycan link protein 4)
- IRF9 (interferon regulatory factor 9)
- CLDN9 (claudin 9)
- YWHAQ (tyrosine 3-monooxygenase/tryptophan 5-monooxygenase activation protein theta)
- IMPG1 (interphotoreceptor matrix proteoglycan 1)
- MITD1 (microtubule interacting and trafficking domain containing 1)
- GTF2H4 (general transcription factor IIH subunit 4)
- DGKQ (diacylglycerol kinase theta)
- MAPK10 (mitogen-activated protein kinase 10)
- MORC1 (MORC family CW-type zinc finger 1)
- REEP5 (receptor accessory protein 5)
- HOXC9 (homeobox C9)
- HDAC8 (histone deacetylase 8)
- SLC25A11 (solute carrier family 25 member 11)
- FGF13 (fibroblast growth factor 13)
- TAPT1 (transmembrane anterior posterior transformation 1)
- SIX1 (SIX homeobox 1)
- HOXD8 (homeobox D8)
- ZNRF4 (zinc and ring finger 4)
- PNPO (pyridoxamine 5'-phosphate oxidase)
- ANAPC4 (anaphase promoting complex subunit 4)
- KLF7 (KLF transcription factor 7)
- HOXD9 (homeobox D9)
- ARR3 (arrestin 3)
- SLC35A5 (solute carrier family 35 member A5)
- SMARCA2 (SWI/SNF related BAF chromatin remodeling complex subunit ATPase 2)
- HIGD1B (HIG1 hypoxia inducible domain family member 1B)
- ATL3 (atlastin GTPase 3)
- SCNN1G (sodium channel epithelial 1 subunit gamma)
- ABHD14B (abhydrolase domain containing 14B)
- SLC29A1 (solute carrier family 29 member 1 (Augustine blood group))
- USP25 (ubiquitin specific peptidase 25)
- COL15A1 (collagen type XV alpha 1 chain)
- ZFYVE19 (zinc finger FYVE-type containing 19)
- SLC31A1 (solute carrier family 31 member 1)
- CYP4F22 (cytochrome P450 family 4 subfamily F member 22)
- MBLAC2 (metallo-beta-lactamase domain containing 2)
- EIF4A3 (eukaryotic translation initiation factor 4A3)
- CCT8L2 (chaperonin containing TCP1 subunit 8 like 2)
- ONECUT1 (one cut homeobox 1)
- SLC39A14 (solute carrier family 39 member 14)
- E2F6 (E2F transcription factor 6)
- TYSND1 (trypsin like peroxisomal matrix peptidase 1)
- TRIM42 (tripartite motif containing 42)
- MRPS35 (mitochondrial ribosomal protein S35)
- SYT3 (synaptotagmin 3)
- PPA1 (inorganic pyrophosphatase 1)
- TBCB (tubulin folding cofactor B)
- GAS1 (growth arrest specific 1)
- C10orf88 (chromosome 10 open reading frame 88)
- SATB1 (SATB homeobox 1)
- TMED4 (transmembrane p24 trafficking protein 4)
- HCRTR1 (hypocretin receptor 1)
- ENTPD6 (ectonucleoside triphosphate diphosphohydrolase 6)
- TNFRSF12A (TNF receptor superfamily member 12A)
- LMO7 (LIM domain 7)
- MSMO1 (methylsterol monooxygenase 1)
- NMRK2 (nicotinamide riboside kinase 2)
- AGXT2 (alanine--glyoxylate aminotransferase 2)
- PVALB (parvalbumin)
- NEFH (neurofilament heavy chain)
- F3 (coagulation factor III, tissue factor)
- OR4M1 (olfactory receptor family 4 subfamily M member 1)
- DGCR2 (DiGeorge syndrome critical region gene 2)
- B4GALT3 (beta-1,4-galactosyltransferase 3)
- CREB3L3 (cAMP responsive element binding protein 3 like 3)
- HMCES (5-hydroxymethylcytosine binding, ES cell specific)
- ENPP5 (ectonucleotide pyrophosphatase/phosphodiesterase family member 5)
- ADGRL2 (adhesion G protein-coupled receptor L2)
- ACSL1 (acyl-CoA synthetase long chain family member 1)
- MDFI (MyoD family inhibitor)
- E2F1 (E2F transcription factor 1)
- GPR137 (G protein-coupled receptor 137)
- TMEM219 (transmembrane protein 219)
- HSPB7 (heat shock protein family B (small) member 7)
- CTPS1 (CTP synthase 1)
- MYO1C (myosin IC)
- SDK1 (sidekick cell adhesion molecule 1)
- NR3C1 (nuclear receptor subfamily 3 group C member 1)
